Organism: Homo sapiens
Source: Harmonizome dataset WikiPathways Pathways 2024
Set type: pathway
Association: protein-pathway associations from curated pathways
Measurement: association by literature curation

Genes (13):
CARM1, DDAH1, DDAH2, NOS1, NOS2, NOS3, PRMT1, PRMT2, PRMT3, PRMT5, PRMT6, PRMT7, PRMT8

Gene set: Nitric oxide metabolism in cystic fibrosis
Link: https://www.wikipathways.org/pathways/WP4947.html
